autosomal recessive hypercholesterolemia
Rattus norvegicus, Rat Genome Database disease ontology annotations

A familial hypercholesterolemia that is characterized by very high levels of low-density lipoprotein (LDL) cholesterol (usually above 400 mg/dl) and increased risk of premature atherosclerotic cardiovascular disease, and has material basis in autosomal recessive homozygous mutation in the low density lipoprotein receptor adaptor protein 1 gene (LDLRAP1) on chromosome 1p36.

Identifier: DOID:0090105
Synonyms: ARH; ARH1; ARH2; autosomal recessive hypercholesterolemia 1; autosomal recessive hypercholesterolemia 2; familial autosomal recessive hypercholesterolemia
Parent terms: is a familial hypercholesterolemia
Evidence codes: ISO sequence orthology; ISS sequence or structural similarity

Genes annotated directly (4):
- Apob (apolipoprotein B): ISO from ClinVar PMID:10388479
- Ldlrap1 (low density lipoprotein receptor adaptor protein 1): ISO from OMIM; ISO from ClinVar PMID:11326085; ISS from MouseDO
- Pcsk9 (proprotein convertase subtilisin/kexin type 9): ISO from ClinVar PMID:14727179
- Ldlr (low density lipoprotein receptor): ISO from ClinVar PMID:1000167; ISO from ClinVar PMID:10081189; ISO from ClinVar PMID:10090473; 4 more
